PMC9937729-mmc1.docx-4-PRKACA PRKACA
Homo sapiens, Enrichr library Rummagene kinases

Study: PMC9937729
Set type: gene sets mined from supplementary tables of open-access papers
Resource: https://rummagene.com/

Genes (24):
PRKAR2A, PRKAR2B, PRRC2B, PSMD8, PTBP2, PTGES2, PUSL1, PVR, QSOX2, RAB10, RAB14, RAB18, RAB1A, RAB2A, RAB5C, RAB7A, RAB8A, RAE1, RALA, RAP1GDS1, RBM28, RBM41, RBX1, RDX
